PMC2637783__F1
Homo sapiens, Harmonizome dataset PFOCR Pathway Figure Associations 2024

Toll-like receptor (TLR) signaling (Pathway Figure Optical Character Recognition, )

Study: PMC2637783
Link: https://pfocr.wikipathways.org/figures/PMC2637783__F1.html
Set type: pathway
Association: protein-pathway associations extracted from figures in published literature
Measurement: association by literature curation

Genes (16):
- TNF (tumor necrosis factor)
- TLR5 (toll like receptor 5)
- TLR4 (toll like receptor 4)
- IRF5 (interferon regulatory factor 5)
- IRAK1 (interleukin 1 receptor associated kinase 1)
- MAL (mal, T cell differentiation protein (MAL blood group))
- MYD88 (MYD88 innate immune signal transduction adaptor)
- TLR7 (toll like receptor 7)
- TLR1 (toll like receptor 1)
- TLR9 (toll like receptor 9)
- IRF3 (interferon regulatory factor 3)
- TBK1 (TANK binding kinase 1)
- TLR6 (toll like receptor 6)
- TLR3 (toll like receptor 3)
- TLR2 (toll like receptor 2)
- TLR8 (toll like receptor 8)
